Organism: Mus musculus
Source: Enrichr library Azimuth 2023
Set type: marker genes of a cell type
Resource: https://azimuth.hubmapconsortium.org/

Genes (9):
Sst C1qtnf7 Grin3a Etv1 Pcdh7 Nr2f2 Galntl6 Nxph1 Cnih3

Set: Mouse Motor Cortex-cluster-Sst+ Etv1+ GABAergic Neuron 1
